# negative regulation of wound healing

Organism: Macaca mulatta
Source: Gene Ontology annotations
Aspect: biological process
Evidence codes: IEA electronic annotation

Any process that decreases the rate, frequency, or extent of the series of events that restore integrity to a damaged tissue, following an injury.

Genes annotated directly: involved in, IEA (7):
- AJAP1 (adherens junctions associated protein 1)
- ALOX5 (arachidonate 5-lipoxygenase)
- CD109 (CD109 molecule)
- CRK (CRK proto-oncogene, adaptor protein)
- MMRN1 (multimerin 1)
- SMAD3 (SMAD family member 3)
- WNT4 (Wnt family member 4)

Further genes annotated to more specific terms (40):
- ABHD17A (abhydrolase domain containing 17A, depalmitoylase)
- ADAMTS18 (ADAM metallopeptidase with thrombospondin type 1 motif 18)
- ADTRP (androgen dependent TFPI regulating protein)
- ALOX12 (arachidonate 12-lipoxygenase, 12S type)
- APOE (apolipoprotein E)
- APOH (apolipoprotein H)
- C1QTNF1 (C1q and TNF related 1)
- CD9 (CD9 molecule)
- CLASP1 (cytoplasmic linker associated protein 1)
- CLASP2 (cytoplasmic linker associated protein 2)
- CPB2 (carboxypeptidase B2)
- F11 (coagulation factor XI)
- F12 (coagulation factor XII)
- F2 (coagulation factor II, thrombin)
- FGA (fibrinogen alpha chain)
- FGB (fibrinogen beta chain)
- FGG (fibrinogen gamma chain)
- KLKB1 (kallikrein B1)
- KNG1 (kininogen 1)
- MPIG6B (megakaryocyte and platelet inhibitory receptor G6b)
- MYOZ1 (myozenin 1)
- PDGFA (platelet derived growth factor subunit A)
- PDGFB (platelet derived growth factor subunit B)
- PDGFRA (platelet derived growth factor receptor alpha)
- PF4 (platelet factor 4)
- PHLDB2 (pleckstrin homology like domain family B member 2)
- PLAU (plasminogen activator, urokinase)
- PLG (plasminogen)
- PRKCD (protein kinase C delta)
- PRKG1 (protein kinase cGMP-dependent 1)
- PROC (protein C, inactivator of coagulation factors Va and VIIIa)
- SERPINE1 (serpin family E member 1)
- SERPINE2 (serpin family E member 2)
- SH2B3 (SH2B adaptor protein 3)
- TFPI (tissue factor pathway inhibitor)
- THBD (thrombomodulin)
- TMX1 (thioredoxin related transmembrane protein 1)
- TNF (tumor necrosis factor)
- VTN (vitronectin)
- ZC3H13 (zinc finger CCCH-type containing 13)

Identifier: GO:0061045
Parent terms: is a negative regulation of response to external stimulus; is a regulation of wound healing; is a negative regulation of response to wounding
Regulates: negatively regulates wound healing
Child terms with annotated genes: negative regulation of blood coagulation (34); negative regulation of skeletal muscle tissue regeneration (2); negative regulation of vascular wound healing (3); negative regulation of wound healing, spreading of epidermal cells (3)
